Organism: Danio rerio
Source: Gene Ontology annotations
Aspect: molecular function
Evidence codes: IBA biological aspect of ancestor; IEA electronic annotation; ISS sequence or structural similarity

Genes annotated directly (2):
- cftr (CF transmembrane conductance regulator): enables, ISS
- slc26a10 (solute carrier family 26 member 10): enables, IBA

Genes annotated directly: enables, IEA (4):
slc4a10a slc4a10b slc4a7 slc4a8

Further genes annotated to more specific terms (16):
slc26a6l2, slc39a14, slc4a4a, slc39a10, slc26a5, slc4a3, slc4a2b, slc26a1, slc26a2, slc4a4b, slc4a2a, slc26a6.2, slc39a5, slc39a8, slc39a6, slc26a4

GO term: bicarbonate transmembrane transporter activity
Enables the transfer of bicarbonate from one side of a membrane to the other. Bicarbonate is the hydrogencarbonate ion, HCO3-.
Identifier: GO:0015106
Synonyms: hydrogencarbonate transmembrane transporter activity
Parent terms: is a transmembrane transporter activity
Child terms with annotated genes: monoatomic cation:bicarbonate symporter activity (8); bicarbonate:monoatomic anion antiporter activity (9)
